c9orf72
Homo sapiens, Harmonizome dataset GeneRIF Biological Term Annotations

chromosome 9 open reading frame 72. The protein encoded by this gene plays an important role in the regulation of endosomal trafficking, and has been shown to interact with Rab proteins that are involved in autophagy and endocytic transport. Expansion of a hexanucleotide repeat in non-coding sequence between alternate 5' exons in transcripts from this gene is associated with 9p-linked ALS (amyotrophic lateral sclerosis) and FTD (frontotemporal dementia) (PMID: 21944778, 21944779). Studies suggest that hexanucleotide expansions could result in the selective stabilization of repeat-containing pre-mRNA, and the accumulation of insoluble dipeptide repeat protein aggregates that could be pathogenic in FTD-ALS patients (PMID: 23393093). Alternative splicing results in multiple transcript variants encoding different isoforms. [provided by RefSeq, Feb 2015] (NCBI Entrez Gene Database, 203228)

Set type: biological term
Association: gene-biological term associations from literature-supported statements describing functions of genes
Measurement: association by literature curation

Genes (9):
- ATXN2 (ataxin 2)
- C9orf72 (C9orf72-SMCR8 complex subunit)
- GRN (granulin precursor)
- MAPT (microtubule associated protein tau)
- MYC (MYC proto-oncogene, bHLH transcription factor)
- SIGMAR1 (sigma receptor chaperone 1)
- TARDBP (TAR DNA binding protein)
- TMEM106B (transmembrane protein 106B)
- UBQLN2 (ubiquilin 2)
